negative regulation of fatty acid biosynthetic process (GO:0045717)
Rattus norvegicus, miEAA, GO Annotations indirect mature

microRNAs (3):
rno-miR-29b-3p, rno-miR-29c-3p, rno-miR-29a-3p
